ABC-type bile acid transporter activity
Mus musculus, Gene Ontology annotations

Enables the transfer of a solute or solutes from one side of a membrane to the other according to the reaction: cholate(in) + ATP + H2O = cholate(out) + ADP + phosphate + H+.

Identifier: GO:0015432
Parent terms: is a bile acid transmembrane transporter activity; is a ATPase-coupled carboxylic acid transmembrane transporter activity; is a ATPase-coupled lipid transmembrane transporter activity; is a ABC-type transporter activity
Aspect: molecular function
Evidence codes: IBA biological aspect of ancestor; IEA electronic annotation; ISO sequence orthology; ISS sequence or structural similarity

Genes annotated directly (3):
- Abcc3 (ATP-binding cassette, sub-family C member 3): enables, ISS; ISO
- Abcb11 (ATP-binding cassette, sub-family B member 11): enables, ISS; IBA; ISO; IEA
- Abcc4 (ATP-binding cassette, sub-family C member 4): enables, ISS; IEA; ISO
